Organism: Homo sapiens
Source: miEAA, NPInter precursor

microRNAs (5):
hsa-mir-107 hsa-mir-148a hsa-mir-148b hsa-mir-320a hsa-mir-6838

microRNA set: KRTCAP2
